Organism: Homo sapiens
Source: Probes & Drugs

Targets (6):
- PTPN11 (protein tyrosine phosphatase non-receptor type 11): biochemical pActivity 5.3
- FBXO3 (F-box protein 3): biochemical pActivity 4.45
- RXFP1 (relaxin family peptide receptor 1): biochemical pActivity 4.5
- ERAP1 (endoplasmic reticulum aminopeptidase 1): biochemical pActivity 5.81
- MEN1 (menin 1): biochemical pActivity 4.6
- KMT2A (lysine methyltransferase 2A): biochemical pActivity 4.6

Compound: PD231191
